regulation of autophagosome size
Xenopus tropicalis, Gene Ontology annotations

Any process that modulates the size of the autophagosome.

Identifier: GO:0016243
Synonyms: regulation of autophagic vacuole size
Parent terms: is a regulation of cellular component size; is a autophagosome organization
Aspect: biological process
Evidence codes: IBA biological aspect of ancestor

Genes annotated directly (1):
- atp13a2 (ATPase cation transporting 13A2): involved in, IBA
